Liver Injury
Mus musculus, Rat Genome Database disease ontology annotations

Damage to any part of the liver caused by physical, chemical, or biological agents which characteristically elicit inflammatory reaction

Identifier: DOID:9008691
Parent terms: is a liver disease
Child terms with annotated genes: Liver Reperfusion Injury (119); Chemical and Drug Induced Liver Injury (476)
Further genes annotated only to more specific terms: 514
Evidence codes: IEP expression pattern; IGI genetic interaction; IMP mutant phenotype; ISO sequence orthology

Genes annotated directly (53):
- Abcg2 (ATP binding cassette subfamily G member 2 (Junior blood group)): ISO PMID:12819005
- Acta2 (actin alpha 2, smooth muscle, aorta): ISO PMID:24204762
- Adrb2 (adrenergic receptor, beta 2): ISO PMID:8855951
- Atp5f1a (ATP synthase F1 subunit alpha): ISO PMID:25772430
- Atp5f1b (ATP synthase F1 subunit beta): ISO PMID:25772430
- Atp5pf (ATP synthase peripheral stalk subunit F6): ISO PMID:25772430
- Ccr5 (C-C motif chemokine receptor 5): ISO PMID:24205332
- Cftr (CF transmembrane conductance regulator): treatment, ISO PMID:29415998
- Csf3 (colony stimulating factor 3 (granulocyte)): treatment, ISO PMID:8864679
- Cyp1a2 (cytochrome P450, family 1, subfamily a, polypeptide 2): ISO PMID:26590097
- Cyp2e1 (cytochrome P450, family 2, subfamily e, polypeptide 1): treatment, ISO PMID:24963944
- Enpp2 (ectonucleotide pyrophosphatase/phosphodiesterase 2): ISO PMID:17850827
- F3 (coagulation factor III, tissue factor): treatment, IEP PMID:27923687
- Fas (Fas cell surface death receptor): treatment, IMP PMID:30737368
- Fasl (Fas ligand): treatment, IEP PMID:11698468
- Fbn1 (fibrillin 1): ISO PMID:24359594
- Fgg (fibrinogen gamma chain): ISO PMID:26314240
- Fn1 (fibronectin 1): ISO PMID:7806580
- G6pdx (glucose-6-phosphate dehydrogenase X-linked): treatment, ISO PMID:20950607
- Gck (glucokinase): ISO PMID:22884880
- Gclc (glutamate-cysteine ligase, catalytic subunit): treatment, ISO PMID:24944771
- Gclm (glutamate-cysteine ligase, modifier subunit): ISO PMID:24944771
- Gfer (growth factor, augmenter of liver regeneration): ISO PMID:24880092
- Gpx1 (glutathione peroxidase 1): treatment, ISO PMID:23750655
- Gsr (glutathione reductase): ISO PMID:22120977
- Gsta4 (glutathione S-transferase, alpha 4): ISO PMID:23159886
- Hgf (hepatocyte growth factor): treatment, ISO PMID:16246197
- Hnf1a (HNF1 homeobox A): susceptibility, IEP PMID:26857093
- Hspb1 (heat shock protein family B (small) member 1): ISO PMID:22417648
- Icam1 (intercellular adhesion molecule 1): treatment, ISO PMID:26586701
- Il18 (interleukin 18): IMP PMID:21106643; ISO PMID:24412291
- Il6 (interleukin 6): ISO PMID:16549690 | treatment, ISO PMID:27109160; ISO PMID:28358702
- Jak2 (Janus kinase 2): treatment, ISO PMID:24161994
- Krt18 (keratin 18): susceptibility, ISO PMID:24463813
- Krt8 (keratin 8): susceptibility, ISO PMID:16818723
- Mdh1 (malate dehydrogenase 1, NAD (soluble)): treatment, ISO PMID:24919044
- Mir122 (microRNA 122): severity, ISO PMID:24086271
- Mir155 (microRNA 155): treatment, IMP PMID:30218645
- Mir223 (microRNA 223): treatment, IMP PMID:26598234
- Mmp9 (matrix metallopeptidase 9): ISO PMID:10933221
- Myc (Myc proto-oncogene, bHLH transcription factor): ISO PMID:21986297
- Myd88 (myeloid differentiation primary response gene 88): disease progression, IGI PMID:30770929
- Npm1 (nucleophosmin 1): disease progression, ISO PMID:14635188
- Nudt1 (nudix hydrolase 1): ISO PMID:9547863
- Pcna (proliferating cell nuclear antigen): ISO PMID:7906221
- Pdgfb (platelet derived growth factor subunit B): ISO PMID:8119696
- Sirt1 (sirtuin 1): treatment, ISO PMID:25004063
- St6gal1 (beta galactoside alpha 2,6 sialyltransferase 1): IEP PMID:19046688
- Stat3 (signal transducer and activator of transcription 3): treatment, ISO PMID:24161994
- Tfpi (tissue factor pathway inhibitor): treatment, ISO PMID:10216139
- Tlr4 (toll-like receptor 4): severity, IMP PMID:18436016
- Tlr9 (toll-like receptor 9): severity, IMP PMID:20577143; IMP PMID:26361210
- Tnf (tumor necrosis factor): treatment, ISO PMID:28358702
